Nufip2
Mus musculus, miEAA, NPInter mature

microRNAs (17):
mmu-miR-200b-3p mmu-miR-221-3p mmu-miR-19a-3p mmu-miR-1192 mmu-miR-151-3p mmu-miR-144-3p mmu-miR-1928 mmu-miR-495-3p mmu-miR-101b-3p mmu-miR-19b-3p mmu-miR-200c-3p mmu-miR-222-3p mmu-miR-139-3p mmu-miR-429-3p mmu-miR-1949 mmu-miR-101a-3p mmu-miR-31-3p
